TREM2
Homo sapiens, Harmonizome dataset Pathway Commons Protein-Protein Interactions

triggering receptor expressed on myeloid cells 2. This gene encodes a membrane protein that forms a receptor signaling complex with the TYRO protein tyrosine kinase binding protein. The encoded protein functions in immune response and may be involved in chronic inflammation by triggering the production of constitutive inflammatory cytokines. Defects in this gene are a cause of polycystic lipomembranous osteodysplasia with sclerosing leukoencephalopathy (PLOSL). Alternative splicing results in multiple transcript variants encoding different isoforms. [provided by RefSeq, Nov 2012] (NCBI Entrez Gene Database, 54209)

Link: http://www.ncbi.nlm.nih.gov/gene/54209
Set type: interacting protein
Association: protein-protein associations from low-throughput or high-throughput protein-protein interaction data
Measurement: association by data aggregation

Genes (89):
ABI1, ABI2, AKT1, AKT2, AKT3, BAIAP2, BCR, BRK1, BTK, CD247, CD28, CD3G, CD80, CD86, CEP43, CNTRL, CPSF6, CUX1, CYFIP2, FCGR1A, FCGR2A, FCGR3A, FGF1, FGF10, FGF16,
FGF17, FGF18, FGF19, FGF2, FGF20, FGF22, FGF23, FGF3, FGF4, FGF5, FGF6, FGF7, FGF8, FGF9, FGFR1, FGFR1OP2, FGFR2, FGFR3, FGFR4, FYN, GAB1, GAB2, GRAP2, GRB2, IGHG1,
IGHG2, IGHG3, IGHG4, IGKC, IGKV1-5, IGKV4-1, IGLC1, IGLC2, IGLC3, IGLC6, ITK, KL, KLB, LAT, LAT2, LCK, LCP2, LRRFIP1, MYO18A, NCKAP1, PDPK1, PLCG1, PLCG2, RAC1, RHOA,
SHC1, SOS1, SYK, TEC, TRIM24, TXK, TYROBP, VAV1, VAV2, VAV3, WASF1, WASF2, WASF3, ZMYM2
